Organism: Mus musculus
Source: Alliance of Genome Resources disease annotations
Evidence codes: IEA electronic annotation

Associated genes (26):
- Zfp354a (zinc finger protein 354A): marker via orthology, IEA based on ZNF354A (Hsa)
- Cdkn2b (cyclin dependent kinase inhibitor 2B): marker via orthology, IEA based on CDKN2A (Hsa)
- Ptges (prostaglandin E synthase): marker via orthology, IEA based on PTGES (Hsa)
- Angpt1 (angiopoietin 1): marker via orthology, IEA based on Angpt1 (Rno)
- Akt1 (Akt serine/threonine kinase 1): marker via orthology, IEA based on AKT1 (Hsa)
- Runx3 (runt related transcription factor 3): implicated via orthology, IEA based on RUNX3 (Hsa)
- Alox5 (arachidonate 5-lipoxygenase): marker via orthology, IEA based on ALOX5 (Hsa)
- Sfn (stratifin): marker via orthology, IEA based on SFN (Hsa)
- Mki67 (antigen identified by monoclonal antibody Ki 67): marker via orthology, IEA based on MKI67 (Hsa)
- Esr1 (estrogen receptor 1 (alpha)): marker via orthology, IEA based on ESR1 (Hsa)
- Igfbp6 (insulin-like growth factor binding protein 6): marker via orthology, IEA based on IGFBP6 (Hsa)
- Cdkn2a (cyclin dependent kinase inhibitor 2A): marker via orthology, IEA based on CDKN2A (Hsa)
- Sfrp1 (secreted frizzled-related protein 1): marker via orthology, IEA based on SFRP1 (Hsa)
- Pten (phosphatase and tensin homolog): marker via orthology, IEA based on PTEN (Hsa)
- Ccnb1 (cyclin B1): marker via orthology, IEA based on CCNB1 (Hsa)
- Rb1 (RB transcriptional corepressor 1): marker via orthology, IEA based on RB1 (Hsa)
- Pdgfra (platelet derived growth factor receptor, alpha polypeptide): marker via orthology, IEA based on PDGFRA (Hsa)
- Igf2r (insulin-like growth factor 2 receptor): implicated via orthology, IEA based on IGF2R (Hsa)
- Pou5f1 (POU domain, class 5, transcription factor 1): marker via orthology, IEA based on POU5F1 (Hsa)
- Xrcc1 (X-ray repair complementing 1): implicated via orthology, IEA based on Xrcc1 (Rno)
- Ctnnb1 (catenin beta 1): marker via orthology, IEA based on CTNNB1 (Hsa)
- Casp1 (caspase 1): marker via orthology, IEA based on CASP1 (Hsa)
- Esr2 (estrogen receptor 2 (beta)): marker via orthology, IEA based on ESR2 (Hsa)
- Ptgs2 (prostaglandin-endoperoxide synthase 2): marker via orthology, IEA based on PTGS2 (Hsa)
- Alpl (alkaline phosphatase, liver/bone/kidney): marker via orthology, IEA based on ALPL (Hsa)
- Pdpn (podoplanin): marker via orthology, IEA based on PDPN (Hsa)

Further genes annotated to more specific terms (116):
Adam9, Akr1c12, Akr1c13, Akr1c14, Akr1c18, Akr1c19, Akr1c20, Akr1c21, Akr1c6, Akr1cl, Amacr, Ang, Ang2, Ang3, Ang4, Ang5, Ang6, Anxa1, Apex1, Ar, Areg, Atm, Aurka, Aurkb, Bcl2,
Birc5, Bnip3, Brca1, Brca2, Btg2, Cadm1, Carm1, Casp6, Ccnd1, Ccnd2, Ccne1, Ccng1, Cd274, Cd46, Cdh1, Cdk4, Cdkn1a, Cdkn1b, Creb3l4, Csf1r, Ctnna1, Cyp19a1, Dlg1, Erbb2, Erbb3,
Erbb4, Fancf, Fasl, Fgf6, Fgf8, Flt1, Fosl1, Fzd4, Gstp1, Gstp2, H2-Eb1, H2-Eb2, Hdac1, Hdac2, Hdac6, Hif1a, Hoxb13, Igf1, Igfbp3, Il1b, Klk10, Lef1, Lrp1, Map2k4, Map2k6,
Map2k7, Mgp, Mlh1, Mmp2, Mmp9, Msh2, Notch4, Nuf2, Pak2, Pdcd1, Pgr, Phb1, Prkca, Prss8, Ptk2, Rela, Rxra, Skp2, Slc30a4, Smad4, Socs1, Socs2, Socs3, Src, Srsf1,
St14, Stat3, Stat5a, Tert, Tff1, Thrb, Timp2, Timp4, Tlr9, Top2a, Trp53, Trp63, Trp73, Tymp, Vegfa, Xiap

Disease: in situ carcinoma
A carcinoma that is an early development defined by the absence of invasion of surrounding tissues.
Identifier: DOID:8719
Synonyms: Intraepithelial Carcinoma; Intraepithelial Neoplasm; Intraepithelial Neoplasms; Preinvasive Carcinoma
Parent terms: is a pre-malignant neoplasm; is a carcinoma
Child terms with annotated genes: oral cavity carcinoma in situ (1); adenocarcinoma in situ (1); prostate carcinoma in situ (37); breast carcinoma in situ (61); uterus carcinoma in situ (47)
